GO term: dicarboxylic acid transport
Species: Candida tropicalis MYA-3404
Database: Gene Ontology annotations
Description: The directed movement of dicarboxylic acids into, out of or within a cell, or between cells, by means of some agent such as a transporter or pore.
Identifier: GO:0006835
Parent terms: is a carboxylic acid transport
Aspect: biological process
Evidence codes: IEA electronic annotation

Genes annotated directly (1):
- JEN2 (Jen2p): acts upstream of or within, IEA
